SCAMP3 (Homo sapiens): relations recorded in MSigDB transcription factor motif sets

SCAMP3 has its expression controlled by CEBPG; GABPA; GABPB2; HNF1A; HNF4A; KLF12; LEF1; MYC; NRF1; PPARA; RXRB; STAT1; TCF3; TCF4; ZEB1.